Set: MP_ABNORMAL_SPINE_CURVATURE
Species: Mus musculus
Database: MSigDB 2026.2.Mm, Mammalian Phenotype Ontology
Description: deviation from the typical S-shape of the spine
Exact source: MP:0004174

Members (331):
Acan, Acbd5, Acp2, Acta1, Adk, Agl, Ak7, Aktip, Ank, Ankfy1, Ankrd11, Anp32b, Arg2, Arhgap1, Arl6ip5, Asah1, Atr, Atxn1, Atxn1l, Atxn3, Atxn7, Barx2, Bbip1, Bbs12, Bmp6,
Brd2, Brinp3, Btbd7, Bub1b, Cacna1s, Cacnb1, Calb1, Cant1, Cask, Casr, Cbs, Ccl28, Ccnd2, Ccr10, Cdc14b, Cdk5rap2, Cdo1, Cer1, Chaserr, Chat, Chchd10, Chd2, Chrna1, Chst14, Chtop,
Cir1, Cisd2, Clcn1, Clcn3, Clcn5, Clec3b, Clnk, Clp1, Cnp, Cntnap1, Col10a1, Col12a1, Col1a1, Col1a2, Col2a1, Col5a2, Crebbp, Crtap, Csgalnact1, Dchs1, Ddi2, Dhx35, Dis3l2, Dll3, Dnaaf5,
Dnase1l2, Dpp9, Dscam, Dvl2, Dym, Efemp1, Egr3, Elp1, Enpp1, Epg5, Ercc1, Ercc2, Ewsr1, Fam221a, Fam53a, Fat4, Fbn1, Fbxl4, Fbxo45, Fgf14, Fgf18, Fgfr3, Fkbp8, Flnb, Fnip1,
Foxn3, Fshr, Fstl1, Fuom, Gaa, Galc, Gatm, Gba1, Ggt1, Gli2, Gli3, Gnptab, Gpatch8, Grhl3, Grm1, Gtf2ird1, H2-Eb1, Hapln1, Hat1, Hells, Hes7, Hip1, Hoxc9, Hprt1, Hspg2,
Hydin, Idh2, Idua, Ift56, Inha, Ins2, Irak3, Ireb2, Itga7, Itgb1, Itpk1, Jkamp, Kat14, Kdm6b, Kif1b, Kl, Klhl1, Krt27, Krt72, Krtap8-1, Ky, Lama2, Large1, Lasp1, Lbr,
Lmna, Lmnb1, Lncpint, Loxl3, Lrp4, Ltbp3, Magel2, Map3k4, Mapk6, Mbd1, Mbnl2, Mbtd1, Mdga2, Mecom, Mecp2, Mfng, Mgat2, Mir129-2, Mllt3, Mmp14, Mpzl3, Mtf2, Mthfr, Mtm1, Musk,
Mybpc1, Myh1, Mymk, Mymx, Myog, Ndufs4, Neb, Nell1, Neu1, Nfix, Nisch, Nme3, Nog, Norad, Notch3, Npr3, Nr6a1, Nsdhl, Nsun2, Ntmt1, Ociad1, Opa1, Orai1, P3h1, Pabpc4,
Parl, Pax1, Pcdha9, Pcmt1, Pdgfra, Phospho1, Pitx2, Pkd1, Pla2g2f, Pla2g6, Plaa, Plcb1, Plod2, Plp1, Pmm2, Pnpla7, Polg, Ppib, Prkn, Prnp, Prss21, Prss35, Prss54, Psap, Psen1,
Psip1, Pstpip1, Ptch1, Pthlh, Ptk7, Pycr2, Qrfpr, Rai1, Rb1, Rbm38, Reep1, Rnf14, Rnf148, Rnf168, Ropn1l, Rps9, Runx3, Rxra, Ryr1, Samd4, Scube3, Scyl1, Selenok, Selenon, Sfn,
Sh3pxd2b, Sik3, Sirt6, Sirt7, Ski, Slc17a6, Slc18a3, Slc20a2, Slc26a2, Slc30a5, Slc39a13, Slc39a14, Slc6a8, Slx4, Smad3, Smarcad1, Smg9, Smn1, Sms, Sod1, Son, Spg7, Sprtn, Sqstm1, Ssr2,
Stac3, Stag1, Stim1, Sumf1, Syne1, Tardbp, Tbx1, Tbx15, Tcf15, Tent5a, Terc, Tfap2a, Tgfb1, Tgfbr1, Tgfbr2, Thbs1, Thbs2, Timm23, Tnf, Tnfrsf11a, Tnfsf11, Tnfsf14, Tom1l2, Top2b, Topors,
Tpte, Traf4, Tram2, Trex1, Trp53, Trp63, Trps1, Trpv4, Tsc1, Ttn, Tuba1a, Tusc2, Uchl1, Uncx, Vcp, Vcpip1, Vegfa, Vgll3, Vrtn, Wdr19, Wdr37, Wnt3a, Xrcc5, Zc2hc1c, Zc3h8,
Zdhhc13, Zfp106, Zfyve26, Zic1, Zic3, Zmpste24
